Compound: SPHINGOSINE
Organism: Homo sapiens
Source: Probes & Drugs

Targets (30):
- UBE2N (ubiquitin conjugating enzyme E2 N): biochemical pActivity 5.2
- NFO: biochemical pActivity 4.8
- SPHK2 (sphingosine kinase 2): biochemical pActivity 5.81
- SKA: biochemical pActivity 5.59
- PRKCD (protein kinase C delta): biochemical pActivity 4.64
- BLM (BLM RecQ like helicase): biochemical pActivity 4.35
- PRKCB (protein kinase C beta): biochemical pActivity 4.64
- FFP: biochemical pActivity 4.1
- PRKCG (protein kinase C gamma): biochemical pActivity 4.64
- KMT2A (lysine methyltransferase 2A): biochemical pActivity 5.1
- PRKCE (protein kinase C epsilon): biochemical pActivity 4.64
- CETP (cholesteryl ester transfer protein): biochemical pActivity 4.94
- GMNN (geminin DNA replication inhibitor): biochemical pActivity 4.8
- THRB (thyroid hormone receptor beta): biochemical pActivity 6.2
- FTL (ferritin light chain): biochemical pActivity 4.6
- TRPM7 (transient receptor potential cation channel subfamily M member 7): inhibitor; biochemical pActivity 6.23
- MAPT (microtubule associated protein tau): biochemical pActivity 4.4
- MAPK1 (mitogen-activated protein kinase 1): biochemical pActivity 4.65
- PRKCA (protein kinase C alpha): biochemical pActivity 4.64
- PRKACA (protein kinase cAMP-activated catalytic subunit alpha): biochemical pActivity 7.01
- MEN1 (menin 1): biochemical pActivity 5.1
- PRKCQ (protein kinase C theta): biochemical pActivity 4.64
- PCYT1B (phosphate cytidylyltransferase 1B, choline): inhibitor
- SPHK1 (sphingosine kinase 1): biochemical pActivity 5.41
- PRKCZ (protein kinase C zeta): biochemical pActivity 4.64
- PRKCH (protein kinase C eta): biochemical pActivity 4.64
- LMNA (lamin A/C): biochemical pActivity 4.95
- POLB (DNA polymerase beta): biochemical pActivity 4.45
- GLA (galactosidase alpha): biochemical pActivity 5.35
- TRPM3 (transient receptor potential cation channel subfamily M member 3): agonist; biochemical pActivity 4.9
